# plant ovule development

Organism: Arabidopsis thaliana
Source: Gene Ontology annotations
Aspect: biological process
Evidence codes: IBA biological aspect of ancestor; IDA direct assay; IEA electronic annotation; IGI genetic interaction; IMP mutant phenotype

The process whose specific outcome is the progression of the ovule over time, from its formation to the mature structure. The ovule is the structure in seed plants enclosing the female gametophyte, and is composed of the nucellus, one or two integuments, and the funiculus; it develops into the seed.

Genes annotated directly (52):
- ARF2 (auxin response factor 2): acts upstream of or within, IMP PMID:16339187
- OVA2 (tRNA synthetase class I (I, L, M and V) family protein): acts upstream of or within, IMP PMID:16297076
- EMB2757 (Transducin/WD40 repeat-like superfamily protein): involved in, IMP PMID:22411811
- AP2 (Integrase-type DNA-binding superfamily protein): acts upstream of or within, IGI with BZR1 PMID:22914576
- SEP2: acts upstream of or within, IMP PMID:14555696 | involved in, IBA
- AT3G10910 (RING/U-box superfamily protein): involved in, IDA PMID:37156904
- AT5G10310 (EPIDERMAL PATTERNING FACTOR-like protein): involved in, IGI with CHAL, AT3G13898, CLL1, CLL2 PMID:36564978
- ERS (glutamate tRNA synthetase): acts upstream of or within, IMP PMID:16297076
- CLL1 (allergen-like protein): involved in, IGI with CHAL, AT3G13898, CLL1, CLL2 PMID:36564978
- AT4G35080 (high-affinity nickel-transport family protein): acts upstream of or within, IGI with AT2G16800 PMID:32306898; IMP PMID:32306898 | involved in, IBA
- cwINV4 (cell wall invertase 4): acts upstream of or within, IMP PMID:32332089 | involved in, IBA
- CHAL (allergen-like protein): involved in, IGI with CHAL, AT3G13898, CLL1, CLL2 PMID:36564978
- MGP3 (male gametophyte defective 3): acts upstream of or within, IMP PMID:20231244
- INO (Plant-specific transcription factor YABBY family protein): acts upstream of or within, IMP PMID:12183380 | involved in, IBA
- MPK3 (mitogen-activated protein kinase 3): acts upstream of or within, IGI with MPK6 PMID:18364464
- OVA9 (glutamine-tRNA ligase, putative / glutaminyl-tRNA synthetase, putative / GlnRS): acts upstream of or within, IMP PMID:16297076
- SAP130b (Cleavage and polyadenylation specificity factor (CPSF) A subunit protein): acts upstream of or within, IMP PMID:21680607 | involved in, IMP PMID:21680607; IEA
- SHP1 (K-box region and MADS-box transcription factor family protein): acts upstream of or within, IMP PMID:14555696
- SIZ1 (DNA-binding protein with MIZ/SP-RING zinc finger, PHD-finger and SAP domain-containing protein): acts upstream of or within, IMP PMID:22253727
- EMB2771 (E3 ubiquitin ligase): acts upstream of or within, IMP PMID:23206231
- OVA5 (Lysyl-tRNA synthetase, class II): acts upstream of or within, IMP PMID:16297076
- CLL2 (EPIDERMAL PATTERNING FACTOR-like protein): involved in, IGI with CHAL, AT3G13898, CLL1, CLL2 PMID:36564978
- SEP1: acts upstream of or within, IMP PMID:14555696 | involved in, IBA
- KAN2 (Homeodomain-like superfamily protein): acts upstream of or within, IGI with KAN PMID:16623911 | involved in, IBA
- AGL13 (AGAMOUS-like 13): acts upstream of or within, IMP PMID:24164574
- SAP130a (Cleavage and polyadenylation specificity factor (CPSF) A subunit protein): acts upstream of or within, IMP PMID:21680607 | involved in, IMP PMID:21680607; IEA
- CWINV2 (cell wall invertase 2): acts upstream of or within, IMP PMID:32332089 | involved in, IBA
- SHP2 (K-box region and MADS-box transcription factor family protein): acts upstream of or within, IMP PMID:14555696
- SEP3 (K-box region and MADS-box transcription factor family protein): acts upstream of or within, IMP PMID:14555696
- OVA6 (Class II aaRS and biotin synthetases superfamily protein): acts upstream of or within, IMP PMID:16297076
- ATS (Homeodomain-like superfamily protein): acts upstream of or within, IMP PMID:12244241 | involved in, IBA
- BZR1 (Brassinosteroid signaling positive regulator (BZR1) family protein): acts upstream of or within, IMP PMID:22914576
- AT2G16800 (high-affinity nickel-transport family protein): acts upstream of or within, IGI with AT4G35080 PMID:32306898; IMP PMID:32306898 | involved in, IBA
- SRS (Seryl-tRNA synthetase): acts upstream of or within, IMP PMID:16297076
- SUB (Leucine-rich repeat protein kinase family protein): acts upstream of or within, IMP PMID:15951420
- ERL2 (ERECTA-like 2): acts upstream of or within, IGI with ER, ERL1 PMID:17652352 | involved in, IBA
- AGO9 (Argonaute family protein): acts upstream of or within, IMP PMID:20208518
- SLK2 (SEUSS-like 2): acts upstream of or within, IMP PMID:20007451
- APC4 (Transducin/WD40 repeat-like superfamily protein): acts upstream of or within, IMP PMID:21910774
- AT2G41670 (P-loop containing nucleoside triphosphate hydrolases superfamily protein): acts upstream of or within, IMP PMID:10835408
- MPK6 (MAP kinase 6): acts upstream of or within, IGI with MPK3 PMID:18364464
- OVA1 (methionyl-tRNA synthetase / methionine-tRNA ligase / MetRS (cpMetRS)): acts upstream of or within, IMP PMID:16297076
- OVA4 (Nucleotidylyl transferase superfamily protein): acts upstream of or within, IMP PMID:16297076
- STK (K-box region and MADS-box transcription factor family protein): acts upstream of or within, IMP PMID:14555696; IGI with TT16 PMID:22176531
- KAN (Homeodomain-like superfamily protein): involved in, IBA
- BEL1 (POX (plant homeobox) family protein): acts upstream of or within, IMP PMID:12244239
- TT16 (K-box region and MADS-box transcription factor family protein): acts upstream of or within, IMP PMID:16925602; IGI with STK PMID:22176531
- SLK1 (SEUSS-like 1): acts upstream of or within, IMP PMID:20007451
- NS1 (Class II aminoacyl-tRNA and biotin synthetases superfamily protein): acts upstream of or within, IMP PMID:16297076
- ERL1 (ERECTA-like 1): acts upstream of or within, IGI with ER, ERL2 PMID:17652352 | involved in, IBA
- HLL (Ribosomal protein L14p/L23e family protein): involved in, IMP PMID:9636071
- SEU (SEUSS transcriptional co-regulator): acts upstream of or within, IMP PMID:20007451

Further genes annotated to more specific terms (10):
- ATHB-15 (Homeobox-leucine zipper family protein / lipid-binding START domain-containing protein)
- DA1 (DA1)
- GOA (GORDITA)
- MYB56 (myb domain protein 56)
- NAC2 (NAC domain containing protein 2)
- NAM (NAC (No Apical Meristem) domain transcriptional regulator superfamily protein)
- PFS2 (Homeodomain-like superfamily protein)
- PHB (Homeobox-leucine zipper family protein / lipid-binding START domain-containing protein)
- PHV (Homeobox-leucine zipper family protein / lipid-binding START domain-containing protein)
- UCN (Protein kinase superfamily protein)

Identifier: GO:0048481
Parent terms: is a developmental process involved in reproduction; is a plant organ development; part of plant-type ovary development
Child terms with annotated genes: plant ovule morphogenesis (2); integument development (12)
